Organism: Homo sapiens
Source: Gene Ontology annotations
Aspect: molecular function
Evidence codes: IBA biological aspect of ancestor; IEA electronic annotation; ISS sequence or structural similarity; TAS traceable author statement

Genes annotated directly (1):
- OPLAH: enables, TAS; IEA; ISS; IBA

GO term: 5-oxoprolinase (ATP-hydrolyzing) activity
Catalysis of the reaction: 5-oxo-L-proline + ATP + 2 H2O = L-glutamate + ADP + 2 H+ + phosphate.
Identifier: GO:0017168
Parent terms: is a hydrolase activity, acting on carbon-nitrogen (but not peptide) bonds, in cyclic amides
